DGKZ (Homo sapiens): relations recorded in curated interaction databases

DGKZ interacts with ALK (IntAct) [PMID 14968112]; ARK2N (BioGRID) [PMID 33961781]; ARRB1 (IntAct/BioGRID) [PMID 17620599]; ARRB2 (IntAct/BioGRID) [PMID 17620599]; ASCC2 (BioGRID) [PMID 33961781]; ASCC3 (BioGRID) [PMID 33961781]; BMS1 (BioGRID) [PMID 33961781]; CBX8 (IntAct/BioGRID) [PMID 21282530]; CEBPZ (BioGRID) [PMID 33961781]; COX10 (BioGRID) [PMID 33961781]; CSNK2A1 (BioGRID) [PMID 33961781]; CSNK2A2 (BioGRID) [PMID 33961781]; CSNK2B (BioGRID) [PMID 33961781]; DDX27 (BioGRID) [PMID 33961781]; DDX51 (BioGRID) [PMID 33961781]; DMD (HPRD) [PMID 11352924]; ECT2L (BioGRID) [PMID 33961781]; EFNB1 (BioGRID) [PMID 33961781]; EPHA1 (IntAct) [PMID 31413325]; ESR1 (IntAct/BioGRID) [PMID 31527615]; ESR2 (BioGRID) [PMID 29509190]; FEZF1 (BioGRID) [PMID 33961781]; FNBP4 (BioGRID) [PMID 33961781]; FNTA (BioGRID) [PMID 33961781]; FNTB (BioGRID) [PMID 33961781].
DGKZ interacts with FTL (BioGRID) [PMID 33961781]; GBA1 (BioGRID) [PMID 34644545]; H1-2 (BioGRID) [PMID 33961781]; H1-5 (BioGRID) [PMID 33961781]; H2AC11 (BioGRID) [PMID 33961781]; H2AC13 (BioGRID) [PMID 33961781]; H2AC15 (BioGRID) [PMID 33961781]; H2AC16 (BioGRID) [PMID 33961781]; H2AC17 (BioGRID) [PMID 33961781]; HMG20A (BioGRID) [PMID 33961781]; HNRNPLL (BioGRID) [PMID 33961781]; HNRNPM (IntAct/BioGRID) [PMID 30021884]; HRAS (BioGRID/HPRD) [PMID 11257115]; INS (BioGRID) [PMID 32457219]; KBTBD6 (BioGRID) [PMID 33961781]; KBTBD7 (BioGRID) [PMID 33961781]; LEPR (HPRD) [PMID 11078732]; LRRC15 (BioGRID) [PMID 33961781]; MAPK6 (IntAct/BioGRID) [PMID 21900206]; MYZAP (IntAct/BioGRID/HPRD) [PMID 16169070]; NAP1L1 (BioGRID) [PMID 33961781]; NAP1L4 (BioGRID) [PMID 33961781]; NOC2L (BioGRID) [PMID 33961781]; NOC3L (BioGRID) [PMID 33961781]; NOL6 (BioGRID) [PMID 33961781].
DGKZ interacts with NOL8 (BioGRID) [PMID 33961781]; NPM1 (IntAct) [PMID 14968112]; PARD6A (BioGRID) [PMID 17350623]; PDCD11 (BioGRID) [PMID 33961781]; PIK3CA (BioGRID) [PMID 12890670]; PIP5K1A (BioGRID) [PMID 33961781]; PIPSL (BioGRID) [PMID 33961781]; PLCG1 (BioGRID/HPRD) [PMID 12890670]; POLR2M (IntAct/BioGRID/HPRD) [PMID 16169070]; PRKCA (HPRD) [PMID 12890670]; PTEN (BioGRID) [PMID 30631154]; PTGES3 (BioGRID) [PMID 33961781]; PTPN3 (BioGRID) [PMID 28675297]; RASGRP1 (BioGRID/HPRD) [PMID 11257115]; RB1 (IntAct/BioGRID/HPRD) [PMID 16286473]; RBL1 (IntAct/BioGRID/HPRD) [PMID 16286473]; RBL2 (IntAct/BioGRID/HPRD) [PMID 16286473]; RBM28 (BioGRID) [PMID 33961781]; RPL36AL (BioGRID) [PMID 33961781]; RRP8 (BioGRID) [PMID 33961781]; SAT1 (IntAct/BioGRID/HPRD) [PMID 16169070]; SLC31A1 (BioGRID) [PMID 33961781]; SNTA1 (BioGRID/HPRD) [PMID 11352924]; SNTB1 (BioGRID/HPRD) [PMID 11352924]; SNTB2 (BioGRID/HPRD) [PMID 11352924].
DGKZ interacts with SNTG1 (HPRD) [PMID 11352924]; SNX27 (BioGRID/HPRD) [PMID 17351151, 31541095, 34315543]; SRC (HPRD) [PMID 14707140]; TEFM (BioGRID) [PMID 33961781]; TP53 (BioGRID) [PMID 23606744]; TRMT1L (BioGRID) [PMID 33961781]; UBE2O (BioGRID) [PMID 33961781]; URB1 (BioGRID) [PMID 33961781]; VHL (BioGRID) [PMID 17350623]; WDR36 (BioGRID) [PMID 33961781]; XPO1 (BioGRID) [PMID 26673895]; ZFC3H1 (BioGRID) [PMID 33961781]; ZKSCAN8 (BioGRID) [PMID 33961781]; ZNF629 (BioGRID) [PMID 33961781]; ZRANB1 (BioGRID) [PMID 35944360].
DGKZ is in a complex with HRAS (CORUM) [PMID 11257115]; RASGRP1 (CORUM) [PMID 11257115].